Organism: Dictyostelium discoideum
Source: Gene Ontology annotations
Aspect: biological process
Evidence codes: IBA biological aspect of ancestor

Genes annotated directly (1):
- pscA (hypothetical protein): involved in, IBA

Further genes annotated to more specific terms (16):
- DDB_G0279747 (hypothetical protein)
- DDB_G0293492 (glycoside hydrolase family 25 protein)
- DDB_G0274181 (glycoside hydrolase family 25 protein)
- alyD-2 (hypothetical protein)
- alyA (hypothetical protein)
- DDB_G0274831 (glycoside hydrolase family 24 protein)
- DDB_G0276439 (glycoside hydrolase family 25 protein)
- cf45-1 (component of the counting factor complex)
- DDB_G0285145 (hypothetical protein)
- DDB_G0274291 (glycoside hydrolase family 24 protein)
- DDB_G0293566 (glycoside hydrolase family 25 protein)
- alyC (hypothetical protein)
- cf50-2 (component of the counting factor complex)
- alyD-1 (hypothetical protein)
- cf50-1 (component of the counting factor complex)
- alyB (hypothetical protein)

GO term: peptidoglycan metabolic process
The chemical reactions and pathways involving peptidoglycans, any of a class of glycoconjugates found only in bacterial cell walls and consisting of long glycan strands of alternating residues of beta-(1,4) linked N-acetylglucosamine and N-acetylmuramic acid, cross-linked by short peptides.
Identifier: GO:0000270
Synonyms: murein metabolic process; murein metabolism; peptidoglycan metabolism
Parent terms: is a glycosaminoglycan metabolic process
Child terms with annotated genes: peptidoglycan biosynthetic process (1); peptidoglycan catabolic process (14); peptidoglycan turnover (1)
